Organism: Mus musculus
Source: MSigDB 2026.2.Mm, Mammalian Phenotype Ontology

Members (9):
C2cd3, Erbb3, Ift88, Apaf1, Ift57, Intu, Rest, Wnt1, Ttbk2

Gene set: MP_ABNORMAL_CRANIAL_FLEXURE_MORPHOLOGY
any structural anomaly or absence of the sharp, ventrally concave bend in the developing midbrain of the embryo
Exact source: MP:0004203
